Phospholipid metabolism
Rattus norvegicus, Reactome, Enrichment Map gene sets

Identifier: 10184073
Note: members projected from human orthologs

Genes (192):
Abhd3, Abhd4, Acp6, Agk, Agpat1, Agpat2, Agpat3, Agpat4, Agpat5, Alpi, Arf1, Arf3, Awat2, Bmx, Cdipt, Cds1, Cds2, Cept1, Chat, Chka, Chkb, Chpt1, Cpne1, Cpne3, Cpne6,
Cpne7, Crls1, Csnk2a1, Csnk2a2, Csnk2b, Ddhd1, Ddhd2, Dgat1, Dgat2, Dgat2l6, Enpp6, Etnk1, Etnk2, Etnppl, Fig4, Gde1, Gnpat, Gpam, Gpat2, Gpat3, Gpat4, Gpd1, Gpd1l, Gpd2, Hadha,
Hadhb, Inpp4a, Inpp4b, Inpp5d, Inpp5e, Inpp5f, Inpp5j, Inpp5k, Inppl1, Lclat1, Liph, Lipi, Lpcat1, Lpcat2, Lpcat3, Lpcat4, Lpgat1, Lpin1, Lpin2, Lpin3, Mboat1, Mboat2, Mfsd2a, Mgll, Miga1,
Miga2, Mtm1, Mtmr1, Mtmr12, Mtmr14, Mtmr2, Mtmr3, Mtmr4, Mtmr6, Mtmr7, Mtmr9, Ocrl, Osbpl10, Osbpl5, Osbpl8, Pctp, Pcyt1a, Pcyt1b, Pcyt2, Pemt, Pgp, Phospho1, Pi4k2a, Pi4k2b, Pi4ka,
Pi4kb, Pik3c2a, Pik3c2b, Pik3c2g, Pik3c3, Pik3ca, Pik3cb, Pik3cd, Pik3cg, Pik3r1, Pik3r2, Pik3r3, Pik3r4, Pik3r5, Pik3r6, Pikfyve, Pip4k2a, Pip4k2b, Pip4k2c, Pip4p1, Pip5k1a, Pip5k1b, Pip5k1c, Pitpnb, Pitpnm1,
Pitpnm2, Pitpnm3, Pla1a, Pla2g10, Pla2g12a, Pla2g15, Pla2g1b, Pla2g2a, Pla2g2d, Pla2g2f, Pla2g3, Pla2g4a, Pla2g4b, Pla2g4c, Pla2g4d, Pla2g4e, Pla2g4f, Pla2g5, Pla2g6, Pla2r1, Plaat1, Plaat3, Plaat5, Plb1, Plbd1,
Pld1, Pld2, Pld6, Plekha1, Plekha2, Plekha3, Plekha4, Plekha5, Plekha6, Plekha8, Pnpla2, Pnpla3, Pnpla6, Pnpla8, Ptdss1, Ptdss2, Pten, Ptpn13, Rab14, Rab4a, Rab5a, Rufy1, Sacm1l, Sbf1, Selenoi,
Slc44a1, Slc44a2, Slc44a3, Slc44a4, Slc44a5, Stard10, Stard7, Synj1, Synj2, Tafazzin, Tmem86b, Tnfaip8, Tnfaip8l1, Tnfaip8l2, Tnfaip8l3, Tpte2, Vac14
